# PMC6411945-41598 2019 40886 MOESM9 ESM.xlsx-Kmeans UpGenes Pathways-Co-transfection Data Set K-means Pathway Analysis Genes Significantly Up-regulated In Neo-siRNA logFC 0 5 FDR 0 1

Organism: Homo sapiens
Source: Enrichr library Rummagene signatures
Set type: gene sets mined from supplementary tables of open-access papers
Resource: https://rummagene.com/

Labelled up (204):
A2M, ABI3BP, ACHE, ACKR2, ADAMTSL4, ADGRB2, ADM2, ADRA2C, AFAP1L2, AGXT, ANGPT2, ANXA1, APOA2, APOA4, AREG, ATP6V0A4, ATP8B2, BDNF, BEST1, BGN, C1QTNF3, CA12, CA3, CACNA1E, CACNA2D3,
CACNB4, CALHM4, CALHM5, CAPN3, CCL20, CD44, CDH2, CDKN1A, CEACAM1, CEACAM5, CEACAM6, CEACAM7, CHADL, CHI3L1, CLDN18, CMTM1, COL4A2, COL4A3, CREB3L1, CRISPLD2, CTHRC1, CXCL13, CXCL17, CXCR4, CYP1A1,
CYP26B1, DOCK11, EBI3, EPHB3, EPHB6, EREG, ERO1B, ETS1, F2, F5, F8, FBLN2, FCER1G, FGF18, FGF21, FN1, FOSL1, FOXJ1, FOXP3, FSCN1, FXYD5, GABRA2, GAL, GGT1, GGT2P,
GGT3P, GGTLC1, GGTLC2, GGTLC3, GPRC5A, GRIK1, GRIN3A, HBE1, HK2, HP, HPCA, HPR, HPSE, HRG, HRH2, IFRD1, IL7, INHBB, INHBE, ITGA2, ITGB2, ITIH4, JAG2, KCNA7, KCNH3,
KCNK15, KCNN4, LAMC3, LGR5, LHX2, LOX, LYZ, MAPK8IP2, MATN3, MCAM, MFSD2A, MGLL, NFE2, NMUR2, NOX1, NPFF, NPPB, NRTN, NT5E, NUPR1, P2RX5, PHLDA2, PKD1L1, PKDREJ, PLA2G2A,
PLA2G4A, PLA2G4C, PLP1, PMCH, PMCHL1, PMCHL2, PRAF2, PRKCG, PRTN3, PSG1, PSG3, PSG4, PSG6, PSG7, PSG8, PSG9, PTGS2, RBPMS2, RGCC, RGMA, RUNX1, SCN1B, SCN7A, SCUBE3, SERPINA3,
SLC13A2, SLC15A3, SLC16A3, SLC1A2, SLC1A4, SLC22A15, SLC2A1, SLC2A2, SLC30A3, SLC34A2, SLC43A1, SLC44A4, SLC4A11, SLC4A3, SLC4A5, SLC4A7, SLC5A1, SLC6A12, SLC7A11, SLC9A4, SLCO2A1, SMAD9, SPARC, SRPX2, SULF2,
TCIRG1, TESC, TF, TFF1, TFPI, TG, TGFB1, TGM2, THBS4, THPO, TICAM2, TIPE3, TLR7, TMC7, TNFAIP2, TNFRSF10A, TNFRSF10B, TNFRSF10C, TNFRSF10D, TNFRSF11B, TNFRSF9, TNIP3, TRPV6, TSC22D3, TSPAN32,
UBASH3B, UNC5B, UTS2, VAV3

Study: PMC6411945
